# autosomal dominant intellectual developmental disorder 76

Organism: Caenorhabditis elegans
Source: Alliance of Genome Resources disease annotations
Evidence codes: IEA electronic annotation

An autosomal dominant intellectual developmental disorder that is characterized by developmental delay, mildly to severely impaired intellectual development with speech and language deficits, and autism and that has material basis in heterozygous mutation in the MARK2 gene on chromosome 11q13.

Associated genes (1):
- par-1 (Serine/threonine-protein kinase par-1): implicated via orthology, IEA based on MARK2 (Hsa)

Identifier: DOID:0081468
Synonyms: INTELLECTUAL DEVELOPMENTAL DISORDER, AUTOSOMAL DOMINANT 76; obsolete autosomal dominant intellectual developmental disorder 76
Parent terms: is a autosomal dominant intellectual developmental disorder
